Organism: Arabidopsis thaliana
Source: Gene Ontology annotations
Aspect: biological process
Evidence codes: IBA biological aspect of ancestor; TAS traceable author statement

Genes annotated directly (2):
- SAC9 (sacI homology domain-containing protein / WW domain-containing protein): acts upstream of or within, TAS PMID:15923324
- SAL1 (SAL1 phosphatase-like protein): acts upstream of or within, TAS PMID:8721754

Genes annotated directly: involved in, IBA (12):
- PLC9 (phosphatidylinositol-speciwc phospholipase C9)
- AT3G55940 (Phosphoinositide-specific phospholipase C family protein)
- VPS34 (vacuolar protein sorting 34)
- AT2G40116 (Phosphoinositide-specific phospholipase C family protein)
- PLC8 (phosphatidylinositol-speciwc phospholipase C8)
- PLC5 (phosphatidylinositol-speciwc phospholipase C5)
- PLC1 (phospholipase C1)
- PI-4KBETA1 (phosphatidylinositol 4-OH kinase beta1)
- PLC4 (phosphatidylinositol-speciwc phospholipase C4)
- PLC2 (phospholipase C 2)
- ATPI4K ALPHA (Phosphatidylinositol 3- and 4-kinase family protein)
- PI-4KBETA2 (phosphatidylinositol 4-OH kinase beta2)

GO term: phosphatidylinositol-mediated signaling
The series of molecular signals in which a cell uses a phosphatidylinositol-mediated signaling to convert a signal into a response. Phosphatidylinositols include phosphatidylinositol (PtdIns) and its phosphorylated derivatives.
Identifier: GO:0048015
Synonyms: phosphatidylinositol-mediated signal transduction; phosphatidylinositol-mediated signalling; phosphoinositide-mediated signaling; phosphoinositide-mediated signalling
Parent terms: is a intracellular signal transduction
